DnaB-DnaC complex
Pseudomonas aeruginosa PAO1, Gene Ontology annotations

A protein complex containing homohexameric DNA helicase DnaB, and the DNA helicase loader DnaC. The helicase loader DnaC delivers DnaB to the chromosomal origin (oriC).

Identifier: GO:1990100
Parent terms: is a protein-containing complex; part of primosome complex
Aspect: cellular component
Evidence codes: IBA biological aspect of ancestor

Genes annotated directly (1):
- dnaB (replicative DNA helicase): part of, IBA
